microRNA set: Negative regulation of the PI3K/AKT network
Species: Homo sapiens
Database: miEAA, miRPathDB Reactome mature

microRNAs (56):
hsa-miR-20a-5p, hsa-miR-6729-3p, hsa-miR-193a-5p, hsa-miR-30a-5p, hsa-miR-22-3p, hsa-miR-145-5p, hsa-miR-6826-5p, hsa-miR-2861, hsa-miR-583, hsa-miR-34a-5p, hsa-miR-125a-5p, hsa-miR-433-3p, hsa-miR-301a-5p, hsa-miR-146a-5p, hsa-miR-3127-5p, hsa-miR-4643, hsa-miR-146b-5p, hsa-miR-1276, hsa-miR-374a-3p, hsa-miR-143-3p, hsa-miR-140-5p, hsa-miR-101-3p, hsa-miR-6894-5p, hsa-miR-224-5p, hsa-miR-425-5p,
hsa-miR-29a-3p, hsa-miR-96-3p, hsa-miR-125b-5p, hsa-miR-199a-3p, hsa-miR-19a-3p, hsa-miR-221-3p, hsa-miR-29b-3p, hsa-miR-200a-3p, hsa-miR-17-5p, hsa-miR-376c-3p, hsa-miR-152-3p, hsa-miR-519d-3p, hsa-miR-135a-5p, hsa-miR-574-3p, hsa-miR-205-5p, hsa-miR-105-5p, hsa-miR-184, hsa-miR-584-5p, hsa-miR-7109-3p, hsa-miR-451a, hsa-miR-206, hsa-miR-218-1-3p, hsa-miR-132-3p, hsa-miR-3977, hsa-miR-302b-3p,
hsa-miR-133b, hsa-miR-222-3p, hsa-miR-20b-5p, hsa-miR-503-5p, hsa-miR-548b-3p, hsa-miR-126-3p
